Organism: Homo sapiens
Source: Harmonizome dataset DISEASES Text-mining Gene-Disease Association Evidence Scores
Set type: disease
Association: gene-disease associations from automated text-mining of biomedical literature
Measurement: association by text-mining

Genes (1161):
GBA1, GLA, IDUA, IDS, ARSA, HEXA, CLN3, GALNS, GALC, NPC1, ARSB, AGA, GLB1, NAGLU, SGSH, HEXB, SMPD1, CHIT1, ARSH, MCOLN1, PNPLA3, TPP1, GUSB, PPT1, CTNS,
NPC2, CYP27A1, CLN6, GOT2, CLN5, GOT1, MAN2B1, SREBF1, MANBA, LAMP2, M6PR, GAA, INS, PSAP, CTSA, GNPTAB, UGCG, ASAH1, CLN8, LEP, GM2A, FASN, GGT1, PNPLA2, ABHD5,
HGSNAT, MFSD8, GNPTG, HEXD, PPARA, PPARG, NAGA, ETFA, SUMF1, FUCA1, ACP3, KRT18, CYP2E1, CTSD, SCD, GGT2P, RETN, NR1H4, CCL18, MTTP, SKAP2, FGF21, FTL, FTH1, SREBF2,
LAMP1, MLXIPL, ACACA, ALPP, ALPG, ALPL, RBP4, SIRT1, ARSD, GNS, CRP, APOB, CPT1A, TNF, PLIN1, GBA2, MCOLN3, SLC17A5, FUCA2, ARSG, MCOLN2, DGAT2, ADIPOR2, LDLR, NEU3,
ARSL, FBL, NPC1L1, CYP7A1, IL6, MGAT4C, DNAJC5, MRC1, UCP2, SCARB2, PLIN2, CD36, OSTM1, FBLL1, ALB, LPIN1, SLC27A5, AHSG, HFE, TM6SF2, LIPA, PPP1R3B, SOD2, IGF2R, IRS2,
BAAT, ADIPOR1, LYPLAL1, TLR4, CD68, XBP1, CRACR2A, DAXX, VNN2, NCAN, GNE, NAMPT, SEMA6A, CTSS, CAPN8, PNPLA5, ACOX1, SCARB1, C1QBP, APOC3, CCL2, AKT1, HMGCR, APOE, NEU1,
INSR, KIF11, LIPE, TF, CWF19L1, SMPD2, COG2, JUN, DGAT1, ENGASE, CASP3, PEMT, HAMP, CLEC4F, RARRES2, LEPR, LGSN, SHPK, FOXO1, PTK2B, IRS1, VNN1, ACADL, ACE, GPBAR1,
EEF1A1P6, CD34, LCAT, HOOK1, NPB, ATP13A2, IGF1, NR1I3, TFEB, CEP104, A4GALT, ABCG5, CD1D, CTSB, CAPN5, GLT8D2, ACER1, CAT, FABP4, ARSK, LPL, NR1H3, GPX1, PARVB, ACLY,
COL13A1, PPARGC1A, DPP4, ABCA1, GPX5, GPX4, FITM1, DOLPP1, ABCG8, MAPK8, SLC66A1, AQP9, INSIG1, THBS3, ACP2, ATP5MC3, FAM3A, STS, EEF1A1, GOLGA2, CNR1, GAL3ST1, NSDHL, GCG, ATP5MC1,
MCM8, MGAT1, LPA, EDEM3, CCL3, GCKR, HYAL1, G6PC1, APOA1, DOCK11, SLC25A47, DNAH8, ATP5MC2, FDX1, C11orf58, SERPINA12, KLF6, SERPINE1, TFAM, GPAM, SULT1A4, GHRL, PKLR, FDFT1, CLCN7,
MAL, ATF4, IKBIP, FAM3B, NAGPA, VPS18, SLC27A2, CLK2, GNMT, GRB2, PCK1, PPT2, AGPAT3, BGLAP, HP, NR1I2, MOGAT1, ACADM, PNO1, SLC13A4, HPR, MAN2C1, CD79A, SLC5A7, DDIT3,
STAT3, CP, DYM, COX4I1, OCLN, CYP4F2, LAMP5, ARMC9, RBM4, B4GALNT1, ZDHHC12, NOS3, MBP, PLIN4, CBLN1, GLP1R, MOGS, ATF6, ADGRE2, FABP3, ACSL1, SNX4, TFRC, SULT1C4, CES1,
F2, FANK1, SC5D, RAB9A, ELOVL3, SLC25A26, PZP, RGN, SORT1, FOS, NECAB2, NR0B2, CIDEC, GBE1, CSN1S1, MAG, PLIN3, HSD17B13, ICAM1, SPAM1, TTPA, OPALIN, CANX, CUBN, HADHA,
ADGRL3, TGFB1, FABP1, MTOR, TIMP1, APRT, MYD88, STARD4, FA2H, ETFDH, LYZ, ACER2, ATP5PO, CLCN3, PRDM8, SERPIND1, SLC10A1, FADS1, LCP1, CNP, HYAL4, ARHGEF18, GRN, GCNT4, CTSF,
CD163, SHBG, LRP2, MAP9, GPT, SAMM50, CD4, LGALS7, SIRT4, CHPF2, LIG3, ABCB11, ILF3, SLC38A8, SHD, SULT1A1, EIF2AK3, HRAS, UBXN1, GAPT, GRINA, ADH1A, SERPINA4, MBTPS1, RAB33B,
SOCS3, PLIN5, SCAMP1, LDLRAP1, CYP4F3, MAPK9, SIRT7, VDR, F5, INSIG2, MOGAT3, PLCXD1, TMEM163, ECHS1, IL1B, NLRP6, ZDHHC15, PGK1, FGF19, ST6GALNAC1, SCAF11, HYAL2, GCNT1, FITM2, MTHFR,
DCN, PRKAG2, SLC27A4, ABHD6, NEU2, CMKLR1, CLCN6, CXCL8, FAM3D, ZNF267, DECR1, NEU4, IFNL3, SPP1, PTMS, HINT2, CKAP5, CYP4A22, SQSTM1, SLC35A1, VCAM1, BCAT1, GCLC, SCAMP3, C19orf12,
AGRP, CD5L, NGDN, ARFRP1, IL36R, PLPPR4, MC3R, PCYOX1, IGLV1-51, COG1, EDEM2, SP6, LCN2, BTNL9, MAP2K4, LAP3, PXT1, CAV2, CALB1, USP25, SYNC, PSG6, PVALB, CBS, APOD,
ITCH, BAX, TFB2M, CPT2, NRF1, SDCBP, G6PD, CAV1, ASL, GSTA4, ATP6V0D2, KIR2DL3, CFD, JAK2, GSTA1, IGFBP3, TEAD2, SIRT3, HMGCS2, MC4R, SLC40A1, CARD17P, DNAJA2, TPCN2, GDI2,
PLA2G15, LY96, PLA2G1B, ASB2, PLA2G6, CHUK, INTS5, GAST, CTBS, GAD2, BHMT, CRY1, UMOD, AIF1, GCNT2, GSTA3, GSTA2, SLC22A5, IL18, SMPDL3B, ATP11A, SNCA, GFAP, TRPV1, TLR2,
CASP8, GTF3C1, COL1A1, COQ9, PTOV1, POR, GPANK1, MOGAT2, MIR197, ZDHHC13, GSS, NDUFB11, ELOVL6, MTX1, NLRP3, UGT2A3, AFP, TXN, PEX2, CCDC112, AQP10, PLG, CTSH, TFB1M, SLC2A2,
CHID1, ATP5PD, GANC, MAN1B1, BECN1, YKT6, EIF2B3, PYGB, PDCD11, PYGL, CRTAP, FLOT2, MMP12, ACSL6, ATG7, FGL1, MAPK4, PON1, PSMA7, ACACB, FN1, C8G, SLC75A1, ATCAY, PANK1,
MS4A4E, SNCB, DARS2, PTGDS, MPI, GLTP, ENC1, CYP8B1, MS4A6A, PNLIP, APTX, SCP2, CERS5, ALDH4A1, GPR183, COL4A1, TWNK, AADAC, DPAGT1, P4HTM, DHRS9, LGALS7B, TMLHE, GPR65, SLC25A4,
PMF1, AKR1D1, SPIC, FIGLA, ARHGAP21, SLC4A11, ACER3, CERS6, KRT12, GML, MSR1, SULT1A3, TAX1BP1, CERS1, CYTH1, UBR5, GABRA3, CERS4, AFF2, TACSTD2, FUT3, CHST6, SNORA29, DUSP2, ZSCAN1,
CYP3A4, PEX6, OSTC, SLC6A7, CLDN5, CERS2, STX6, CYP2R1, PRKCB, VPS35, GGA3, EPHA1, SACS, ACO2, APOA2, NMB, SERPINB8, P3H1, MZF1, GPC5, FCGRT, UBIAD1, ASPA, SHE, UBC,
MID1, VCL, RPS27A, DIO3, GPD1, PRSS30P, PLP1, RBM14, PGM1, HOXB4, DHCR24, BCS1L, ASAH2, SPIB, TMPRSS13, FLNB, AGL, ATP6V0A1, CSTB, UBB, VPS4A, HAVCR1, STAR, ANK3, B3GALNT1,
GP6, PNPLA6, ZDHHC9, SLC1A3, ETFB, PLAAT3, SAR1A, ENTREP3, RAP2B, RAB1B, GP5, LAX1, UGT8, UPK1A, SYCP3, MYBPC3, ARF3, MYH7, APOA4, INSL5, PRAMEF20, ST3GAL5, ZFX, XYLT2, GPD2,
PEPD, SPN, DAZAP1, CYP21A2, KRT3, MID2, GSX1, GYG1, ACO1, AGK, ZFY, BTG2, MYO5A, EPM2A, TREX1, ARF1, CST3, S100A9, GOLPH3, YY1, TGOLN2, GJB4, CHIA, GGT6, LIPG,
CLCA4, GRIA4, GGTLC1, MAFB, CTDP1, ELN, DAG1, ISL1, GZMB, MAOA, CLCA2, GGT5, HDX, CEL, ENO3, CTSL, GGT7, ATP1A2, MFGE8, KDELR1, FN3K, VDAC1, CYP2B6, XYLT1, OPLAH,
PRKN, POLL, NPAS2, VPS4B, NAAA, THRSP, GLOD4, CYP4A11, ACOX3, ACAT1, AVPR2, IFT122, CFB, ACADVL, TRIB1, CLCA1, RAPGEF1, MAN1A1, EPGN, PKD2, LAMP3, SLC44A1, CLCN5, IKBKB, LGALS1,
HSD11B1, AHR, SIRT6, SGPL1, ALDH3A2, GJB3, TSKU, TFR2, KLK15, YBX3, HTN3, ATP1A1, NPTX2, SYN1, BIN1, LMNB1, AQP2, AMPD1, PPIB, TPSG1, RPS19, AMACR, SEMA6C, POLG, PPARGC1B,
TAFAZZIN, SLC39A7, TARBP2, BBS2, ZDHHC8, TRPV3, PICALM, MPEG1, ABCC1, HPX, MPIG6B, HSD3B1, EIF2S1, AP2B1, CS, EPHX2, GALT, DMD, UCP1, AMT, ZDHHC17, NHLRC1, DNAJB1, TPCN1, PDIA5,
ASS1, ESPN, SIX5, MPDU1, PLA2G10, AGXT, CASP6, GZMM, PISD, MYCL, HCRT, IL18R1, CASQ2, FNDC3A, PYCARD, EDEM1, NBR1, ATP2A1, CASQ1, CHKA, ADH4, GHR, CDKN1C, GAP43, SERPINF1,
FMR1, EXTL2, LEMD3, NR1H2, RGMB, PKM, TRIM37, WRAP73, POU3F4, PSMD4, ITK, PGM2, PLA2G2A, ESD, ENO2, HSPBP1, LAPTM4B, CHPF, RHO, KIR2DL1, RPGR, CASP4, APPL1, CDK5, PTPRC,
TBK1, AZGP1, PCSK9, ARF6, MYH6, SUCLG2, MGAT5, RAB27A, PLCH2, FAIM2, ACOT13, CUTA, PAF1, FKTN, INF2, DHRS2, CTH, CD74, SOAT1, PCNA, TMEM106B, NBPF10, CAMK2A, GRIA3, S1PR3,
HSPA8, ST14, MMP2, PLN, CCR2, IL6ST, RPTOR, SMN1, FTCD, CDH3, ADH1B, CYBA, BTK, PITPNM1, TAT, MRI1, DLK1, BCL11B, DCT, SLC29A3, PRKD1, TMEM54, NEB, AGPS, KCNJ12,
TSHB, SERPING1, SBDS, SLC26A3, NR3C1, ARHGDIB, NPS, MT3, CLIC1, TNNT2, CARS1, COA8, YWHAZ, CTLA4, TNNI3, LAMA2, TYROBP, NES, SMN2, IARS1, TRPC3, PRCD, BGN, RIPK3, PANK2,
ACKR5, ERG28, GAMT, CEBPD, SLC29A2, SORD, UQCRC2, F9, MBTPS2, ABHD14A, DHRS3, LRRK2, FADS2, KCNA2, NR4A1, SUMF2, NSF, PTPN1, CAMKK2, CST7, CRMP1, GAD1, NCR3, COX8A, CER1,
NDC1, GNB1, FABP7, RNH1, STK11, HMOX1, PC, IL1R1, HSPA5, SCN9A, SOX9, ADAMTS5, FIS1, RD3, PRPH2, PPBP, TRADD, TREH, HES5, PTEN, COL9A2, TGM4, GSTM1, GAN, ENHO,
REN, MFRP, CD33, KLK8, HGS, ZNF274, OTC, STYK1, CYP27B1, IKBKG, SAMSN1, CMC1, PRKX, TPM1, APOA5, AMBP, RCVRN, RNF31, SLC22A12, TYK2, TUB, ADAMTS20, SI, POU4F1, CDIPT,
NLRX1, EFHC1, SLC1A7, COL4A3, PPIG, SDC1, C9orf72, GPC4, PTTG1, UCP3, ATP2A2, HSD11B2, HSF4, CD63, MAP1LC3B, KCNAB2, CRY2, IGF2, SLC20A2, CHI3L1, SPHK1, WWOX, DPEP1, CYP1A2, TAF8,
GCK, RXRA, DMBX1, CROT, HLA-E, FOSL1, EEA1, LCT, CHRFAM7A, GRIA2, RSPO1, LMBRD1, RER1, FKBP10, PTPRF, CREB3L3, VCAN, ATP12A, ATP4A, FDPS, ACSL5, PLA2G4A, RPGRIP1, DHCR7, ITGAE,
H6PD, PTGS1, TNFRSF14, ITGAV, LRP6, FGF1, POU2F3, EHHADH, ST8SIA2, CA4, GLS, FABP2, COL4A5, DPYSL2, RPL29, PHEX, TPM3, FBN1, RPS6KA1, VPREB1, SLC11A2, ADGRE5, SP1, STAM, PDE1B,
ACAN, NNMT, PTPRN2, THBS2, SOAT2, OR4F29, NANS, MYL2, KCNN4, PSME1, CASR, CDH13, CASP7, PTH, HSP90B1, SLC17A1, ACTB, FST, CNOT2, PDE6B, PTGS2, LPXN, ERN1, NR2E3, CUL3,
IL3, SETD7, CASP2, F11, FAT1, NASP, ZP4, PYGM, PGRMC1, MB, ANPEP, MUC5B, MMP11, ATXN7, TDG, CYP26A1, ARHGDIA, HGF, ATIC, ATP10A, SIK2, TNS1, AR, HNF4A, LATS1,
COL1A2, TES, A1CF, FMN1, SMAD3, OR10K2, LPCAT3, FUT4, TSPO, HSPA4, SYP, CSPG5, PRKCA, CLOCK, CCL21, DHX9, CCL4, LAMA1, SIRT2, SLC2A8, RAB18, PDGFC, PRRT2, WFS1, EIF4A2,
IRF6, CCN1, SUDS3, MAP4, ACTG1, GPLD1, MGAM, INCENP, NRDC, CACNA1B, PPARD

Set: lysosomal storage disease
An inherited metabolic disorder that involve an abnormal accumulation of substances inside the lysosome resulting from defects in lysosomal function. (Human Disease Ontology, DOID_3211)
